Organism: Mus musculus
Source: Mouse Genome Informatics, Mammalian Phenotype annotations of single-gene genotypes

Genes whose perturbation gives this phenotype (5):
- Adm (adrenomedullin): Adm<tm1Unc>/Adm<tm1Unc> PMID:23635772
- Cbs (cystathionine beta-synthase): Cbs<tm1Unc>/Cbs<tm1Unc> PMID:22617046
- Calcrl (calcitonin receptor-like): Calcrl<tm1Kmca>/Calcrl<tm1Kmca> PMID:23635772
- Hcst (hematopoietic cell signal transducer): Hcst<tm1.1Cln>/Hcst<tm1.1Cln> PMID:15878887
- Tyrobp (TYRO protein tyrosine kinase binding protein): Tyrobp<tm1.1Viv>/Tyrobp<tm1.1Viv> PMID:15878887

Further genes annotated to more specific terms (2):
Il15 Il2rg

Phenotype: decreased uterine NK cell number
reduced cell number of a natural killer cell subset that is found in the decidual of the uterus, is CD56-high, Galectin-1-positive and CD16-negative, and is the most abundant immune cell type in the decidual during the first trimester of pregnancy
Identifier: MP:0008876
Synonyms: decreased decidual natural killer cell number; decreased decidual NK cell number; decreased dNK cell number; decreased GMG cell number; decreased granulated metrial gland cell number; decreased uNK cell number
Parent terms: is a decreased NK cell number; is a abnormal uterine NK cell morphology
Child terms with annotated genes: absent uterine NK cells (3)
